# immunoglobulin production involved in immunoglobulin mediated immune response

Organism: Homo sapiens
Source: miEAA, miRPathDB GO Biological process mature

microRNAs (5):
- hsa-miR-503-3p
- hsa-miR-187-3p
- hsa-miR-21-5p
- hsa-miR-145-5p
- hsa-miR-6070
